Organism: Homo sapiens
Source: miEAA, NPInter mature

microRNAs (2):
- hsa-miR-143-3p
- hsa-miR-28-3p

microRNA set: VASH1
